# combined oxidative phosphorylation deficiency 51

Organism: Caenorhabditis elegans
Source: Alliance of Genome Resources disease annotations
Evidence codes: IEA electronic annotation

A combined oxidative phosphorylation deficiency that has material basis in homozygous or compound heterozygous mutation in the PTCD3 gene on chromosome 2p11.2.

Associated genes (1):
- let-630 (Small ribosomal subunit protein mS39): implicated via orthology, IEA based on PTCD3 (Hsa)

Identifier: DOID:0112137
Synonyms: COXPD51; PTCD3-RELATED CONDITION
Parent terms: is a autosomal recessive disease; is a combined oxidative phosphorylation deficiency
